# afamelanotide

Organism: Homo sapiens
Source: Probes & Drugs

Targets (5):
- MC4R (melanocortin 4 receptor): agonist, inhibitor; biochemical pActivity 8.65; cellular pActivity 8.98
- ADA (adenosine deaminase): biochemical pActivity 7.8
- MC3R (melanocortin 3 receptor): agonist; biochemical pActivity 8.9; cellular pActivity 9.1
- MC1R (melanocortin 1 receptor): agonist; biochemical pActivity 10.0; cellular pActivity 9.94; drug target
- MC5R (melanocortin 5 receptor): agonist; biochemical pActivity 9.0; cellular pActivity 9.05
